# HP_SEVERE_FAILURE_TO_THRIVE

Organism: Homo sapiens
Source: MSigDB 2026.2.Hs, Human Phenotype Ontology

Severe failure to thrive

Members (16):
FIG4, ZMPSTE24, PLAGL1, BSND, VAC14, ZFP57, RTTN, CLCNKB, LMNA, ERCC6, ASXL1, PEX7, PRPS1, CPAP, HYMAI, CLCNKA

Exact source: HP:0001525
